# Cerebral_cortex (part 1 of 6)

Organism: Homo sapiens
Source: Enrichr library Jensen TISSUES
Set type: genes or proteins expressed in a tissue or cell type
Resource: http://tissues.jensenlab.org/

Genes (15667):
LONP2, ZNF8, FAAH2, TRIM7, TACC1, PRKRA, RAB34, SMN2, RAB11A, ARHGEF12, ZNF681, RIOK3, FAM181B, UBR4, ARHGAP24, NDUFC2, TEX2, DIPK2A, IL16, AP5Z1, TSC22D4, VPS9D1, CDK12, SPATA31G1, CPE,
LSM6, NME5, ANKRD36, CFAP95, BCHE, LYG1, WBP11, MIS18BP1, CHM, COQ5, CA8, TNFSF12, ARL13A, LRRC53, TLX3, UQCRFS1, BCLAF1, MYEF2, ZSCAN5B, ERRFI1, BCL2L11, POU2F1, LARP4B, SNX11, AHI1,
DSG2, SHISAL1, NR1I3, GUSB, MYRIP, ST8SIA6, MIPOL1, SIGMAR1, ANKEF1, IRS4, ADAMTSL3, LYSMD3, C7, LCMT1, MTARC1, MAFF, ZNF654, SRSF10, TLR2, TFB1M, TIMM10, MAMLD1, PALD1, FBF1, PRAF2,
DHX33, TMEM263, ETV3, SPTBN2, ZNF17, LRRC8E, MUL1, PLS3, CDNF, BAG4, NDUFB11, KYAT3, CNOT11, ZBTB14, ZNF44, MRPL27, FBXO21, CHD7, NOD1, PCYOX1, XIRP2, PPP1R3C, ENTPD3, HIRIP3, LEMD2,
RPS6KA5, SNAPC5, RCAN2, FAM131A, CCNA1, MXRA7, TRIM17, SEC61B, INSIG1, SETD2, KCNC2, SLX9, SPRY2, SPINK13, CKLF, SERPINB9, TFEC, HS3ST4, B4GALT2, OR7A5, KCNH7, APBB3, PTH1R, TSR2, FRMD7,
MTO1, COQ8B, M6PR, STRA13, STXBP6, OPTC, APOBEC3A, ATP6V1C2, NFKBID, OR2D3, HAAO, DNAJA3, ABRAXAS2, COBL, NR2C2, TMCC1, FAM171B, POLE, SMIM14, NUDCD1, GGA1, GCG, MIMS2, NOS2, GPC5,
DDX23, MAPT, SLC39A9, RBM19, FAM151B, TBC1D30, HFM1, IRF5, NAT1, DUSP14, KDM3B, GALC, GADD45G, GAREM1, HSD17B6, PLEKHG6, ICAM5, ASGR1, IPO5, GARIN5B, ZNF586, FOXD4, PRM1, WWP2, FBXL3,
KPNA4, NUBPL, MAP1A, POMGNT2, ARID3B, CTNNA1, TAAR5, TRIM28, LRRC55, ATF3, SH3BP5L, LAMP5, ZNF587, QRSL1, PPP4R1, TIPE3, EPHB6, CTNND2, HYDIN, PSMB7, TCN1, EYA3, MYLK3, FSIP1, GRP,
FBXO31, CD33, TKTL1, PCMT1, STEAP2, PDPK1, CXXC5, TMEM163, NUB1, TBCE, ATXN7L1, SANBR, HOPX, VSIG2, ABHD10, ACY3, PUS3, TXNDC2, SZT2, ATF4, ARHGAP20, ZNF816, MANEAL, ZNF668, AIMP1,
NHLH1, MT-ND1, ING4, RPS16, TCEANC2, SCFD2, MTURN, REPS1, GPC4, LMBRD1, CDHR4, AVEN, NGEF, R3HDM2, WEE1, INF2, NCAM2, LETM1, RRAD, SLC4A5, CISD3, WDR38, LPAR5, VWA3B, KRT10-AS1,
SSC5D, CNTNAP5, VAMP3, MRC2, HCN2, SLC9A1, ATG12, HYAL2, NUP62, C4orf36, NAPG, PPL, ACER2, RAC3, CACNG1, COX6B1, LINC02868, SNX20, RNF122, DISP1, BPNT2, GOLGA8K, DEFB113, ART5, PGM3,
DPYSL5, OVOL2, ATR, JTB, IRAK1BP1, XPR1, BICD1, MMP8, LIPI, CYP2A7, STMN2, SF3B3, GBGT1, RERG, BFSP1, METAP2, SVEP1, DIS3, KCNAB3, PPP1R15B, NPDC1, ZNF197, GPR61, GNL3L, MYD88,
PKP2, DNAJC21, PSTPIP1, DMXL1, CIAO1, CDC123, PIGZ, DGUOK, COPS5, MTCL3, RMC1, RXRG, TSPAN15, CASP6, SENP2, MARCHF6, CA3, PLA2G4A, RAPGEF3, ITFG1, NUDT17, GABRB1, FLII, MYO3A, ARRDC1-AS1,
ALG3, HDGFL2, HOXA9, KALRN, MROH9, DBN1, SRSF6, EIF4B, MAPK12, AHNAK2, SHANK1, IGFBP2, BEST1, TMEM235, NUP43, TMEM144, CACNG4, FAAP100, KCNJ12, GATA2, LMAN2L, FAM20B, PDHA2, RUFY4, CASP14,
TTF1, DICER1, ZNF776, STUM, ADAM22, SLC16A5, DCTN1, SLC23A1, AMOT, NR1H2, PDGFD, POTEH, SPINK2, SEC24B, PSMA5, SHMT1, ATP2C2, CREM, SUMO1, MS4A4E, ORAI2, WDR19, Q8NAX6, CD3G, TGIF1,
CARMIL1, SFTPA1, MIR1915HG, ZNF467, UCKL1, RPS3, ADAMTS18, LRRC14B, NME6, YOD1, ENPP5, CDCA5, RPRM, CNNM4, EXD2, TUBB2A, NFE2L2, ATP5F1D, TAL2, NOP56, TRPM8, GOLGA6L1, LSM1, CLIC4, YTHDC1,
FANCD2, IDH3A, PVALB, BCAM, GBA1, ZNF404, HTR1D, LMO4, CELF3, ZNF563, LHX9, TNMD, BCR, ELL2, ZNF222, NPY4R, RANBP2, NPTX2, MAPK7, ZXDC, WDR5, ANKRD34A, FOXN3, MRPL18, WIPF1,
SLC16A1, HK3, ELOVL2, LZTS3, KCNJ3, TINF2, TPD52L2, MPZL3, VPS29, PXDC1, YIPF3, C17orf100, ODR4, SLC41A2, EXTL1, TOMM40, FANCG, HDAC10, TEAD4, ZNF185, OXNAD1, HAUS5, AREG, DNAJC12, KIAA0825,
ASB13, KLF14, C1GALT1C1, CENPV, ZNF233, LZTS1, GRIA4, SF3A3, BCL7B, ATP1B2, UBR1, TSNAX, ATP6V0B, CHL1, MPV17, PDE1C, TMEM63B, TMTC3, DLGAP1, CREBBP, FAM193B, CHMP2B, HSD17B14, STX2, AMELY,
RFX6, RAB2A, STARD10, SLC39A12, CIRSR, GEMIN7, KLHL34, SUSD2, NKPD1, PSMD5, GGCX, MCOLN3, NDST3, PRSS38, BMX, PPARD, FAM110D, RAD54B, PKD1L1-AS1, GPR183, ALG5, IL22RA2, TINAG, GOLM2, CALCOCO1,
GSDMD, PHPT1, WNT3, ARGLU1, PAK1, TMEM71, RAD23B, PILRA, KCNH3, ZBED1, MYRFL, CPOX, SRSF9, DESI2, XG, SLC12A8, FAM20C, KRTAP3-3, RUNX2, IRX1, THEM6, HPCAL4, RAB27A, DACH1, TUBGCP5,
FABP6, FXYD3, OAF, MZF1, TSFM, CDC25A, ARHGAP45, ARHGEF10, TPCN1, SLC24A5, HEATR5B, KIF27, EDIL3, SLBP, ADPRM, CROT, MRPS15, CACTIN, ZNF697, LOC100506127, DDX42, KANK3, RSAD1, ZBTB34, RASL12,
SWSAP1, GJC3, H3-5, PITPNC1, WDR59, DNAL4, SPATA24, CCNB3, TTLL8, FOXD4L1, TNNI2, PRRG2, COL19A1, GTF2IRD2, CCNQ, TMEM198, PRICKLE2, DIDO1, HSCB, PPFIBP2, CHRNB3, GDAP1, TBX3, NOCT, TMEM209,
GSTM1, CSF3, RBM15B, GPI, KCNMB1, ZDHHC24, ATG5, ZNF14, CFHR5, FOXD4L3, ALKBH1, SLC16A7, MCM5, ARHGAP18, RANBP1, TSPAN12, AKAP13, JSRP1, SCN2B, BNIP3L, PROS1, TMEM42, OSM, TIMM22, GGH,
TMEM94, RFXANK, C18orf32, SMIM29, CCR6, NFE2L1, ZDHHC20, TATDN2, ZKSCAN1, COX8C, FAM50B, HES3, CD300A, LRRTM2, TAC1, GBP7, TMEM45A, HORMAD2, MAP2K4, EFCAB10, TAF12, KAT6A, CREB3L2, CARNMT1, PHLDB1,
CIB1, CPB2, HIKESHI, L1TD1, ZNF449, TSPYL2, DMWD, SPMIP6, TAF15, SETDB1, BOC, ZNF608, MED27, LRIG1, DYM, COPZ1, MGRN1, PSMD9, MAOA, CARF, CXCR2, CHI3L1, TRIM52, EXOC7, ZBTB41,
STS, FBXO24, SNX17, SYN3, DKK1, FHIP1B, WEE2, LINC03124, NBPF15, NAF1, NDUFA8, ZNF746, PPP1R21, TRIP11, SLC25A13, MINPP1, GCSH, CNIH4, VEZT, AMIGO1, SPON2, ACTR5, MMS22L, MDM4, ADAMTS19,
RFX7, NEURL1, ZNF32, C17orf75, PRDM10, CCDC69, HAPLN1, LDB2, TJP3, GORASP2, BIRC6, FBLIM1, KANSL1L, NOC3L, EXOG, HIF3A, CNNM3, SLC24A1, TMEM234, SELENOO, RIPPLY3, NICOL1, GPR152, MPPE1, DDX18,
MFAP4, TK2, ARSB, KCNK4, KRT37, IRAK1, NCSTN, UBE2U, NYAP1, LRRC2, CFAP92, CACUL1, PLCB4, CYP2B6, IL17A, EEF1AKMT3, STRBP, PPP4R3B, BLOC1S6, FAM91A1, FAR2, TMEM184C, WDR48, SLC27A2, PRMT8,
FLI1, PHYH, CD9, DDX10, SNF8, VGLL4, MEIOC, HNF4A, NRN1, MED12, MYO1H, TOLLIP, JHY, LTB4R2, GZF1, PDCD2L, CDK9, ZNRF3, AASDH, ARFGAP3, MIR9-1HG, PPM1L, DYNLT2, PRKG1, LGI1,
TCL1A, FZD5, SOSTDC1, PKDCC, PI15, ZC3H12D, CREG1, ZNF322, GPATCH11, SGMS1, CARD16, SCO1, DGAT2L6, FAM219A, RBPJ, LOC100128264, NEURL1B, RLF, GTF3C1, SNTG1, TLR3, UNC119, GUCA1C, LHX5, TEX10,
SHROOM1, BCAS2, TRMT9B, PFKM, NODAL, APLP1, ARL8B, GALP, DBX1, IRGQ, ADGRD2, DUOX1, HSF2BP, CARD11, WBP4, INCA1, ZBTB2, MAD2L1, C2orf68, HMSD, SPDYC, DOCK8-AS1, ZNF451, UBTD2, HYLS1,
CRKL, POLR2G, ZSCAN22, MTPN, PHF10, GNG5B, ZNF836, RARRES2, CNPY1, CTPS2, LRRN2, USP17L10, BORCS5, BMP3, FPR3, ATL2, PPARG, TAS1R3, SMOC2, ZNF830, CLCNKB, MLLT3, GABRA3, PLCB3, CFAP251,
LNX1, NOBOX, SMARCB1, FERMT1, RRAGA, EGFL7, DYRK1B, HAUS8, MOGAT1, KRT83, BSN, NR1H4, CHST11, ABCB1, CEMIP, SDF4, TCF7L1, CYB561, PRRG3, SRPX, POMGNT1, NANOG, NFATC4, PAG1, CCDC47,
PPFIA1, ABI3, NME1, CYP1B1, HOXA1, EML6, F2Z353, ZNF510, MFSD2A, MANEA, SPACA9, SH3BGR, CDKN2B, TSHR, TEF, GEMIN5, TMEM62, IDH3B, MMP24, TMEM39A, ARL11, EFCAB6, ABCC9, CCDC71, ZNF114,
NCK1, CTBS, NOSIP, MRPL3, KLHL25, RAB35, MTHFD2, ZNF19, JPH4, OSER1, CCDC57, SON, NADSYN1, ATG14, C3orf38, SLC8A1, MAP3K7, ZNF841, PSMC3IP, IRS1, H2BC13, IGSF5, AIRE, B4DLE8, ZMIZ2,
LILRB4, CIDEC, IER3IP1, KCNK3, GPX8, UNC93B1, HEY1, COG8, ERBB2, STX19, ZNF334, VSTM1, VIP, RBM3, EFS, GOT1L1, CDC14B, ATP2B2, FYB2, MYBPC2, CHIC2, RPS29, SETD4, MED12L, ARPC5,
ACSM4, GCHFR, RDM1, KRABD3, ZFP1, C1QBP, FAM153B, SCN1B, AMY1A, SYT9, MLLT1, SMNDC1, FOSL2, ACTBL2, BAZ2B, RNF11, Q86TS6, ANO4, GFRA1, ATAD2, KDM6B, NT5C2, ZNF398, BRD4, ANAPC4,
CCDC28B, CCDC167, SLC26A3, DDR2, ZNF540, ZP1, RARA, FERMT3, SDHC, TMCO1, NRGN, MRPL16, NSRP1, STARD7, PNP, MSMP, KCNQ2, MELTF, SSBP1, GSTA1, TMEM109, PDCD1LG2, UQCR10, EPHA10, UBE2F,
SLC25A26, PEX19, TIRAP, PEX39, ETNPPL, TTC3, ZMAT4, GTF2I, SAP18, ZBTB40, RBFOX2, NUMA1, LAMC1, ADAMTS13, MS4A10, SNRNP200, WNT5A, CDHR1, SP140, MT-ND2, RNF20, WDR45B, UBR3, PSG9, USP47,
KCNJ15, PRMT6, ZNF611, PRKCA, TMEM129, CBX3, ARHGEF7, RCSD1, SHISA9, CYP2W1, ANKRD34B, CIRBP, UBA5, DES, APOC1, RAP2A, POMT2, SOX4, SEPHS1, PLLP, UBXN10, KCNN3, C1S, PSMB11, PLPPR2,
ALPP, FXR1, FKBP11, RADIL, ZNF207, CAPN7, SNAP91, PMM1, PDHX, PPIL3, CR2, PTCHD1, FCGR2A, CCDC8, CCDC85C, LCNL1, PENK, IL17D, EIF4A1, OPRK1, AANAT, ZNF660, NLRP1, ABHD12, SAPCD2,
QNG1, OLIG2, ARAF, PNPLA8, NOPCHAP1, CRYM, C2orf76, CD300LD-AS1, CLN5, ZNG1A, TCP1, MSRB3, PABIR3, CACNA1I, OR52D1, MT1E, LELP1, RGP1, PRR33, CABYR, KCNQ1, ZNF226, NCF4, PLCH1, WNT2,
CABCOCO1, GRK4, LNP1, DCAKD, ATP7A, RAB3GAP1, PHACTR4, WIPI1, ADI1, CIDEB, AHCY, KIF26B, MYO6, NEK1, ARHGAP10, SLC9C2, ZNF358, MS4A12, DRAM1, ZNF296, NINL, CCKAR, ZNF711, AREL1, ZNF460,
NOMO1, NMNAT3, GIN1, SLC39A10, TIMM8B, CYBA, NCAPD3, TRPA1, ENTR1, ZSWIM3, TBX10, DESI1, TLK1, MON1B, PCK1, WDR24, PYCARD, ALDOA, VPS37A, GSTK1, AMZ2, MT-CYB, VASP, FAM32A, CSTF2,
SEMA6A, ANAPC2, HSDL2-AS1, DHX37, TRIOBP, ZNF132, SMIM15, USP31, KCNIP3, EPHX1, PRR15, RIMOC1, TRPV4, PLTP, TBK1, TSSK4, GAPVD1, SEPTIN4, CALHM5, SNAP23, SEPTIN2, PNMA6A, OTUD6A, PACS2, NLRX1,
PTPRR, CCN3, CD1B, GDE1, KIF18B, PGAP1, NLRC4, TADA2A, SLCO4A1, RRAS, RPP21, TARDBP, ENTREP3, AUTS2, PIGR, SLC30A6, BCCIP, PLAAT4, SEC31B, CST2, ANXA6, CLDND1, CBS, DEFB119, XPA,
CASTOR1, CLASRP, SDK2, BLTP1, PDE8B, MAT1A, IMP4, PTDSS2, DIPK1C, MINK1, TBX21, NEK9, GIPR, NUP205, RCN1, ZFP36L1, ZDHHC12, ZNF165, ZW10, SH3GLB1, SUSD3, MT-CO3, MRPL21, AKR1C3, RHBDD1,
SLC25A5, COA4, GPC6, FES, ZNF112, EPB41, NPTXR, SNRNP27, MYCT1, WASHC3, TYMSOS, OLIG1, NKAIN3, SPCS3, DECR1, MRPL52, FAM162B, L3HYPDH, C1QTNF9, ANXA2, WDR47, SET, FLT3LG, CTPS1, MAL,
CIAO2A, PIGC, GAPDH, NCEH1, SIRT2, TMEM61, WDPCP, DNAJC3, NALF2, PPOX, NDUFB8, CNEP1R1, RUMY1, PKHD1L1, CD93, NOL10, STK26, ZGLP1, LETM2, LRRC31, HIBCH, BACE2, SRRM3, CCDC77, C1orf174,
FARP1, COX11, RXFP3, CHD8, CENPU, NDFIP1, CYTH3, CXCL5, SMS, CYBRD1, COPZ2, ITPKA, SBF2, URM1, CRTC2, OTUD3, PAQR8, SMURF2, URB1, IGFBPL1, EOGT, ARHGEF33, EXOC3, RAB9A, FICD,
ZFAND3, CD300LD, USP18, C18ORF21, ARL6IP5, RPL38, NIPBL, SURF2, S100A9, FAM86B1, ZGPAT, CHIC1, MINAR1, SAV1, SSR2, PPP2CA, CLINT1, SLC49A4, TCAF1, EEF1AKMT1, SSTR1, PLD4, CHFR, MARK4, MED26,
RIPK4, LYPD2, PLEKHA5, FAM227A, IDI1, OTUD4, SPG11, CDADC1, CUL1, IFNGR1, FUNDC1, DPP8, ATP2B3, YBEY, BDKRB1, TBC1D3, TMEM245, ADAMTS9, BMP8B, ZBTB39, CFAP61, TIGD1, DHX38, RARS1, FAM174B,
FNDC4, SLC25A3, MAPK14, ATMIN, ADO, PDK4, RIMBP3C, GPSM2, ARAP1, RTL10, NRBP2, THAP7, BRI3, BMP4, PGAP6, FADS6, SHPK, BDH1, MPG, SEC24A, ALG6, PLEKHG5, BRD10, STX11, MRPL24,
GSN, PPFIA4, MAN1C1, ATF1, LYRM4, AP3D1, MUC2, MAN2A2, AKAP17A, SEC11C, UNC93A, BAK1, HCLS1, ZFP36L2, SLC38A7, SEC23B, HRK, IFT70A, PDCD1, RNF208, KANSL1, ROBO1, KEAP1, GOLGA8A, PLD3,
ZIC2, ADAMTS10, CEP43, RTL9, TTL, SNAP25, RGS22, PSME1, MRAS, PSMG1, BTBD16, AP3M2, GMPR, CCNB1IP1, TACC2, LRP8, GLB1L2, AP3B2, TAB3, METTL2B, GABRG1, C3orf36, MAGOHB, SPATA2L, CYSTM1,
PYROXD2, NGFR, PEBP4, HIPK2, THUMPD1, NSF, EBF2, DCAF13, ZCCHC2, GOLGA6L2, TMEM31, FBLN5, C7orf25, SLC7A3, UGGT1, MECP2, JUNB, ZNF155, NAAA, MAP2K3, SLC46A2, KLHL14, ZBTB3, CD300E, RPF2,
NFXL1, DEPDC1B, NKX6-2, ISCU, ELP4, SAFB2, SLC12A3, DCLK2, NHLRC3, AGO4, TNFRSF25, C2orf66, CAMTA2, RRS1, MAPKAPK3, FIGN, HEPH, EIF5A, NCOR1, ADCK2, DNAI7, GCAT, LYZL1, PANK4, PER1,
KCTD19, MLXIP, FAM162A, FUNDC2, NAP1L2, GPR148, TOMM40L, PTPN6, ILF2, ASB6, H4C7, DNM3, ZNF320, THRSP, POLM, ADGRV1, RNASE6, LOC81691, SLC2A5, CLEC3B, RGPD6, HMGN1, PTTG1IP, JAM2, ZFPM2,
METTL15, SIRAL1, DYNC2LI1, MCM3AP, C17orf58, KIAA1143, MAP2K5, RNF138, LRP11, KBTBD8, CFAP96, RBM38, FARP2, CPLX2, GAL3ST4, DCAF16, YI025, SYVN1, QSOX1, ANKS1B, PEX10, BTG2, RDH11, TM9SF3, PMS1,
ZNF79, GBA2, HDGFL3, DUSP8, LYSET, NISCH, TBCK, CLDN18, FAM120C, BMP1, KYAT1, STRAP, TCOF1, CNBD2, ORAI1, KRT9, ZNF782, UQCRQ, PRKCH, HSPA4L, SYT17, TTC21A, SALL4, SMARCC1, STX17,
AGTR2, BBS1, RFESD, YS003, DERL1, WDR1, TNFRSF1B, ADAMTSL5, PIGB, PIWIL1, SGCE, ATP5MJ, TH, ACOT7, STAG3, RILPL1, NAA20, STAMBPL1, ACAD11, LRP3, SEPSECS, RBPMS2, ZNF692, RCN3, PKD1,
ANKRD52, CAPN10, ATXN3, CCL4, ZNF75D, EVI5L, DRD5, OCEL1, PITHD1, UBP1, ZDHHC22, MC4R, ENTREP1, ZNF789, ARMC10, PF4V1, FUS, ZNF638, ZNF92, FSTL4, DNM1, CDC42EP1, LHFPL2, GPR50, SLC25A45,
IPO9, TXLNG, POLQ, TYW5, PDS5B, OR5V1, CSNK1A1, GDF2, LOC100652824, THAP3, CBFA2T3, TAX1BP3, CFAP97, RBKS, MTERF2, ABHD2, FNDC9, KCNF1, PLEKHD1, SNRPD1, SIL1, JAG1, TOM1L1, ARG1, TCF25,
STRN4, PCDHB16, CHAD, FAM124A, PHF6, PHIP, ETV6, TCFL5, MOXD1, RNF43, NUP188, DAB1, PTPDC1, TULP3, SOWAHB, PBLD, PKIA, GPR143, ECRG4, TNIP1, MTF1, E2F5, SLC32A1, CCDC146, GOLM1,
ZNF280C, PHF21B, CCDC159, PLPP2, LRP4, RNF113A, UBQLN1, SETD1B, ZWILCH, XPOT, ITPR3, WDR41, UPK3BL2, KCNK18, FITM1, LINC01547, MPHOSPH6, RSPO1, SYNPR, SF3B2, ZNF287, NANOS2, IL5, SLC35H1, PPFIBP1,
TTC4, DNAJC8, TIFA, CHTF8, POM121C, ACTN1, SPATA31F1, SUPT3H, HEXA, KPNA6, MBOAT7, PLA2G4D, MGAT4C, NOVA2, CBARP, ITGA3, ZNF135, CD27, SSX2IP, SLAMF6, DIP2C, RNF19A, DCTN6, PRTN3, CFAP69,
TLR9, LSG1, VBP1, RXYLT1, CLPP, CCDC12, SLC22A8, FAM151A, GDF6, ARMCX6, DST, HIPK3, DAB2, ACOX2, DUS3L, RAB11FIP5, DYNC1H1, UNC13B, SGSM3, OPCML, CDK19, CT47B1, EDC3, WASF2, Q9NX35,
C9J9V8, FAM167B, POLD4, TEP1, RHBDL1, EMC2, MUS81, PIBF1, MEGF10, DEFB134, APOC2, PSME4, ZNF530, CERS6, NIBAN2, SERPINA10, TRIQK, PRM2, RSKR, OSBPL6, PTPRU, MYPOP, LDLRAP1, ZHX3, SCAF11,
CD79B, MGST2, ACTN2, RAB9B, EMC9, MED13, MED13L, AFG3L2, GDPD3, PIGA, DNAJC24, WBP1L, SF3A2, TAF3, NBPF14, NDUFAF3, PCBD1, ERCC1, ZDBF2, NBN, LRFN2, GFM2, DDIAS, ZNF146, MARF1,
LRIT3, DORIP1, POLR3E, FAM131C, GPHRB, ZNF24, RAB5IF, PDLIM3, MRI1, C8orf82, ZNF646, CFL2, ADK, HARBI1, TMEM178A, GRIN1, UBE2E2, RASAL2, LRP1, ING5, COQ10B, NBPF3, PLXNB3, CD40, SNAPC1,
PHF2, DCP2, C12orf57, FAM21D, RASEF, POTEJ, MIER3, AFAP1L1, KCNE3, RNF145, CRCP, PDLIM5, SAMD10, PCLO, MRPL2, TLN2, CYP27A1, ZNF76, FRG1BP, NEDD8, BUB1B, RCAN3, DLST, INE1, CDC20B,
CX3CL1, P2RY11, MTNAP1, PSD2, WDR18, ARHGDIA, HTRA4, TBKBP1, SLC39A1, NMNAT2, RO60, ZNF615, HSPA9, JAZF1, NCK2, FARS2, ASIC3, C5orf46, SYT16, CARD19, L3MBTL4, KIAA1586, SCNM1, EGLN1, ABCB5,
CYFIP1, MPDZ, TSPOAP1, SLC27A3, TTC39A, BCAP29, CALN1, AKR1C1, EDDM3A, CCDC40, RPLP2, GJA9, ZBTB17, CRYAB, VPREB1, FEZF2, FGF1, NCAPG2, RPP25, FLJ22184, SCN11A, FBXL17, SPAG6, NT5M, SRRM1,
QPCT, DOP1B, LHX1, DAD1, ANKRD27, NDUFB7, MOB4, PLEC, EIF4EBP1, RAVER2, H3C10, PPP2R5B, ABRA, KCNIP4, EDNRA, MSI1, MEST, CIMAP1D, BIRC8, POLA2, GEMIN8, ITM2B, MTX3, ARMH4, ZNF814,
TMPRSS11F, FERRY3, C19orf25, ERMN, VPS33B, NRDE2, ACACA, POFUT2, C8orf76, BRMS1L, LMNTD1, F13A1, ZNF423, APOOL, SIGIRR, PIAS3, HIGD2A, ALKBH6, DOP1A, RAD1, KBTBD4, TMEM135, ANGPT4, RPL30, GGNBP2,
EP400, EHBP1, MRPS35, PCNX3, UBE2V2, MSTO1, MSX2, MORN2, ZNF778, IL7R, ACKR1, CGNL1, EIF4EBP3, PRCD, MGAT5, CCR3, DIRAS1, UBR7, ALDH6A1, SETDB2, FAM216A, NICN1, BTF3, TMSB10, CWC25,
AKAP14, IL13RA1, SMC2, RPAP2, ADCYAP1R1, DAND5, RNF24, NR4A3, ATP1B4, SPATA16, KLHL6, ZNF30, PRKAR1A, CXCL11, TTC1, BKGD, TBC1D24, RIC8A, MARCHF10, ANKRD30A, TPPP, SBDS, EPB41L1, FBLN1, NCKIPSD,
C1QL3, DCTPP1, ZRANB2, MRPL42, PDE4D, XYLB, CEP290, HNRNPD, ICMT, RSPH14, FCGRT, C1orf105, RNF157, KRT80, C9orf153, DEFB129, ARMH3, OR8D1, OR6B2, MESP1, NOAZFP, ZBTB38, AGMO, GNPTG, CRYGS,
FADS1, PHAX, PSAT1, PLEKHG7, SGTA, IL13, DBR1, MTHFD1L, RBM10, C1orf74, HEYL, SLFN12, DAPK1, RABL6, UGP2, DOCK2, RPS3A, TNK1, ZDHHC1, SPNS3, TRIM62, NR4A2, ID4, NTHL1, NQO1,
CACNA2D1, KIF3A, STAB1, TRPV3, ZNF552, MT-CO1, NMU, SSR1, TM4SF5, CD46, SLC35E2B, ARHGEF40, C10orf67, PCDH12, POLD3, P4HA1, STAR, ACSL3, EBAG9, ANAPC10, ZFAND1, OR2C3, YIPF2, MASTL, DCTN4,
ANOS1, C6orf52, TFEB, CCDC136, TRIM73, GOLGA6D, PSMA3, VAMP2, NCBP3, GNB2, ACSL5, TMEM254, DLL1, VIPR1, ITGA11, SMOC1, CLEC4F, BSDC1, ELK1, FAM53A, LCP2, YRDC, ATG4B, CBLB, DMKN,
TCP11L1, BCL3, IL1RAPL2, THUMPD3, FNDC1, DENND10, VTI1A, SNX32, B8ZZ52, EDF1, ATP5MK, UBXN2A, ERP44, RANGAP1, ZNF281, IARS2, UBE2D2, LONP1, MAPK3, DUSP9, LTBP3, ERGIC3, CSPG5, ZNF768, BEND7,
FZD1, RPA3, S100A12, GLIPR1, IPO13, HERC5, KIAA1328, PEX5, ZNF235, SUSD6, FABP7, DNAJC18, SLC3A2, ACY1, RHOBTB1, AMDHD2, ST3GAL5, NUP93, CCRL2, ICA1, TLR5, ALDOB, FRRS1, RUSF1, CDKN2AIP,
RPGRIP1L, PPP1R14A, CABP5, C5orf24, B4DH84, KCNJ9, PCDH10, IL20, TMEM169, MDFIC, MAGEA10, SAE1, FAM170B, KRTAP9-3, PRPF38B, FCHSD1, ZNF37A, TAS2R1, RTN3, FBXL16, NRCAM, ADHFE1, UFSP2, USP44, CATSPERB,
TGM3, ATRNL1, ARPP19, PYGM, ANO5, TTC5, DAZAP1, LMAN1, KLHL5, PLOD2, NSMCE4A, UQCRC1, ALKBH7, KPRP, INKA1, SFRP2, S100B, RPL41, NSMAF, SYT5, EIPR1, NDUFV2, FAM153A, FBXW5, MIDEAS,
NAALADL1, SLC71A2, MPZL2, GSDMB, ERMAP, ZFR2, NETO2, NCKAP1L, MARCHF8, CTRL, WNK3, ZNF845, MED16, HNMT, RAD51AP1, ARMC8, PIP4K2C, MARCHF1, GCNT7, OR2K2, FOS, SLC66A1LP, GDF3, PSAP, STARD9,
ING3, MAGEE1, ARHGAP39, VWDE, MESD, MTFR1, KANSL3, KCNA10, DNAJC13, ZNF691, SFR1, GPR137C, COQ10A, SKI, ST6GALNAC5, SOCS6, ISCA2, TGS1, EIF4A2, MPST, HSD11B1L, GRIA2, VSIG10, AKR1C2, RAB8B,
C19orf38, DNAH8, ZNF84, NUP160, EGR4, ADPRS, MPPED2, BRAF, TET1, CDC20, ST6GAL2, RGS14, SYCP2, C9orf78, HYKK, RNF222, APBA2, OTUD7A, PDHB, MACROH2A2, RUFY3, LRRC45, PPIH, LTA4H, DENND2C,
CBX6, RMP64, FLCN, DNAJB6, TXLNA, OAS3, MMUT, SEC24D, PGP, PARP10, FAM13C, RDH10, MKX, CPAP, ZNF487, PABPC1L, EEF1E1, MRPL23, SACK1F, NDN, RAE1, KCTD17, ZNF248, BLVRA, UCHL5,
SLFN5, SLC6A20, TTC24, BPIFB6, SLC25A44, ANXA5, MPC2, TP53AIP1, CECR2, CENPL, ZNF41, RAD51B, ZYG11A, GFI1B, KIF21A, CORO2A, ACTR1B, TNFRSF11A, ICOS, CERK, ACSL6, VTA1, SESN2, UBE2L6, PCYT1A,
COMMD7, COLEC11, ZNF529, SPSB4, ZNF354C, LRRC3, GRHPR, CCT8, PDXK, C5orf15, KHDRBS3, CLIP1, TMEM205, POLR1C, MYNN, C2orf42, TESK1, HMG20B, ZNF396, ABCC3, GMDS, ADRB2, PARP16, RPF1, VSIG8,
CBY1, ABCG5, MAP7D3, KRTAP22-1, POC1A, DIAPH2, TRAF6, NOL9, CRK, UTP3, ZFYVE16, PLK3, CASP1, LYRM9, DNER, LRRC15, RPL10L, GJD4, DEFB104B, NUDT21, FBXL8, LARS1, GABRQ, PGK1, IQCE,
FARSA, HMGCS1, IGSF11, MSRB2, IGDCC4, SDCBP, GNG12, CFAP90, USP17L18, UACA, ACTL8, MFAP3L, CSRP2, ZBTB10, CT47A12, E2F3, SEMA4D, PCDHB15, FGF10, SPMAP2, ZNF880, VNN1, PNPLA6, CHORDC1, C22orf31,
CSF2RB, ASPSCR1, TNFSF9, SELENOT, TMT1A, RBFOX1, MYL3, SCP2D1, AIG1, AMN, INKA2, PARS2, CDRT4, ZSCAN5A, FGF4, SLC25A20, IGSF22, AKR1B1, PGM2L1, SP100, STARD5, CHD1L, C1orf87, ATP5PB, NIP7,
DZANK1, SH3BP4, FSTL3, SLC2A3, FAM204A, TAB2, BRAP, RALBP1, EFNA2, TSHZ1, AMFR, LSM5, ZNF808, DYDC2, CDS1, AGAP6, MITF, PMEPA1, TDRD5, ARB2A, CSDE1, CTSV, HSPE1, JAKMIP3, ZMYND12,
ASB1, BMP2K, KRT31, OTOL1, FAS, SAMD1, MMP7, FOXJ2, TANGO2, TECPR2, ZFP30, CLMN, PARP6, ASTN1, FIRRM, CA12, FNIP1, FAM217B, LOC100131514, MMP9, KNDC1, MAEA, ASTE1, TCEA2, CELF2,
FAXC, CEP68, CLRN1, MTHFD1, IGFLR1, CRYBG3, SPTSSB, ERN2, SOBP, LXN, TMOD3, NKAP, PTGES3L-AARSD1, ZNF267, ATP6V1G1, PRC1, STIP1, C9J1J8, SOX10, SGMS2, SARS1, TMEM88, ABCA10, THOC3, COL5A3,
PDE7A, SSTR3, PDCD2, NFU1, CYTH2, RGS7, SUCLG1, PPP1R14B, AIDA, GPM6A, CASP5, TDP1, UBL4A, IL2RG, NCKAP5L, MRGBP, ZRANB1, LPL, GLRB, MLST8, TMEM204, HPS3, PJA2, CDC14A, DGCR8,
FLRT1, USP49, NLGN2, GALT, RPS24, HEMK2, PRKG2, FBXW4, HPS5, METTL8, IGF2BP2-AS1, MEP1A, RIMBP2, MMEL1, ELAC2, ZNF827, ISOC1, ERCC5, SFPQ, HDHD2, TAFA5, TUBA1A, PRRX1, MMACHC, SDC2,
PITPNM3, MT-ATP8, AQP4, ANXA13, ATP10D, PRSS27, PLEKHA2, MYL12B, ZNF319, IFNE, UBE2L3, GAPT, TWSG1, ZNF774, FAM107B, BAIAP3, EFNB1, PGAM4, USP17L15, PRDM8, DRC5, CFTR, ITPRIP, DCXR, POU2F2,
MPP7, DZIP1, ZFAND2B, CCDC144A, AKR1E2, CHRNA5, PTGS1, APH1B, RASA3, FBRS, COMMD5, BCL7C, QTRT1, USP17L2, CORO1A, CCDC140, H2AC25, CPD, RYK, BRSK1, LRCH2, PLEKHA6, NLRP11, ST13, CDCA7,
CCDC172, ALK, CERS5, ANKRD22, CYB5D2, RETREG2, GPR68, APMAP, CTNNBIP1, EMD, TMOD1, RPAP3, CTSZ, NEUROG3, GPR137B, MORN1, ARPC5L, CEP162, IL36R, TPRG1, ESAM, IL23A, LRRC17, RPS11, LYNX1,
RUFY1, FAM27C, NAT10, SMARCA4, TMEM132D, GUCY1A1, MMRN2, RPTOR, PFKP, GPR34, CTDSPL, ZSCAN20, CD320, COCH, ZBED8, GGA3, SMIM24, LRRC9, ANKRD26, BASP1, AFF3, NPAS2, RAB5C, MTA1, MNT,
PDE6B, MFRP, ZSWIM1, PDLIM7, PNMT, ZC3H10, IQCH, CYTL1, E2F1, QTMAN, HGSNAT, NELFB, TPM1, VAMP1, ACVR2A, IKZF1, GGCT, FFAR2, TM7SF2, GLT6D1, TCAF2, LRPPRC, MYDGF, DKFZP779J2370, POM121L12
